Disease: Gardner Syndrome
Species: Rattus norvegicus
Database: Rat Genome Database disease ontology annotations
Description: A variant of ADENOMATOUS POLYPOSIS COLI caused by mutation in the APC gene (GENES, APC) on CHROMOSOME 5. It is characterized by not only the presence of multiple colonic polyposis but also extracolonic ADENOMATOUS POLYPS in the UPPER GASTROINTESTINAL TRACT; the EYE; the SKIN; the SKULL; and the FACIAL BONES; as well as malignancy in organs other than the GI tract.
Identifier: DOID:9009045
Synonyms: Gardner's syndrome; Gardner's Syndromes; Gardners Syndrome; Gardner syndromes; GS; POLYPOSIS, ADENOMATOUS INTESTINAL GARDNER SYNDROME
Parent terms: is a familial adenomatous polyposis; is a syndrome; is a Multiple Abnormalities
Child terms with annotated genes: Attenuated Adenomatous Polyposis Coli (1); Intestinal Polyposis, Osteomas, Sebaceous Cysts (1)
Evidence codes: ISO sequence orthology

Genes annotated directly (1):
- Apc (APC regulator of WNT signaling pathway): ISO from ClinVar PMID:10077047
